CDYL (chromodomain Y like)
Homo sapiens, TransmiR v3, ChIP-seq

Level 1: binding at a predicted promoter (2):
hsa-mir-3648-2, hsa-mir-10396a
